Organism: Homo sapiens
Source: Rat Genome Database disease ontology annotations
Evidence codes: IAGP association of genotype and phenotype

Genes annotated directly (1):
- SYT2 (synaptotagmin 2): IAGP from ClinVar; IAGP from OMIM; IAGP from ClinVar PMID:25192047; 2 more

Disease: congenital myasthenic syndrome 7
A congenital myasthenic syndrome characterized by autosomal dominant inheritance of presynaptic defects with onset of symptoms in early childhood that has material basis in heterozygous mutation in the SYT2 gene on chromosome 1q32.
Identifier: DOID:0110659
Synonyms: CMS7; congenital myasthenic syndrome 7 presynaptic; congenital presynaptic myasthenic syndrome with or without motor neuropathy; MYSPC
Parent terms: is a autosomal dominant disease; is a congenital myasthenic syndrome
